# tongue extrinsic pre-muscle mass

Organism: Mus musculus
Source: Alliance of Genome Resources curated wild-type expression
Aspect: anatomical structure

Genes expressed here (6):
- Cryab (crystallin, alpha B): (TS21, RNA in situ) PMID:8989522
- Mapk1 (mitogen-activated protein kinase 1): (TS21, immunohistochemistry) PMID:18203667
- Mapk3 (mitogen-activated protein kinase 3): (TS21, immunohistochemistry) PMID:18203667
- Pitx1 (paired-like homeodomain transcription factor 1): (TS21, RNA in situ) PMID:9226452
- Plp1 (proteolipid protein (myelin) 1): (TS21, immunohistochemistry) PMID:15139298
- Tlx1 (T cell leukemia, homeobox 1): (TS21, RNA in situ) PMID:7908826

Identifier: EMAPA:17884
Parent terms: part of tongue muscle
